# retinitis pigmentosa 25

Organism: Homo sapiens
Source: GenCC gene-disease validity submissions

Genes (1):
- EYS (EGF-like photoreceptor maintenance factor): definitive (autosomal recessive, Ambry Genetics); strong (autosomal recessive, Labcorp Genetics (formerly Invitae)) PMID:9585594 PMID:18836446; definitive (autosomal recessive, Laboratory for Molecular Medicine); strong (autosomal recessive, PanelApp Australia) PMID:18836446 PMID:18976725; 1 more

Identifier: MONDO:0011272
